# D-glucose:proton symporter activity

Organism: Xenopus laevis
Source: Gene Ontology annotations
Aspect: molecular function
Evidence codes: IEA electronic annotation

Enables the transfer of a solute or solutes from one side of a membrane to the other according to the reaction: D-glucose + H+ = D-glucose + H+. Symporter activity enables the active transport of a solute across a membrane by a mechanism whereby two or more species are transported together in the same direction in a tightly coupled process not directly linked to a form of energy other than chemiosmotic energy.

Genes annotated directly (1):
- slc45a1.L (solute carrier family 45 member 1 L homeolog): enables, IEA

Identifier: GO:0005356
Synonyms: glucose:proton symporter activity; hydrogen:glucose symporter activity
Parent terms: is a hexose:proton symporter activity; is a D-glucose transmembrane transporter activity
